Organism: Rattus norvegicus
Source: miEAA, miRWalk GO mature

microRNAs (2):
rno-miR-214-3p, rno-miR-494-3p

microRNA set: GO0030901 midbrain development
